Organism: Drosophila melanogaster
Source: FlyBase phenotype annotations (phenotypic class, or the anatomical structure affected)

Genes whose perturbation gives this phenotype (1):
- ex (expanded): ex<l2ey>

Phenotype: postgenal trichoid sensillum
Trichoid sensillum of the postgena of the adult head, located in the medial region, ventral to the premandibular bristles (Haynie and Bryant, 1986). There are approximately six of these on each side (Haynie and Bryant, 1986).
Identifier: FBbt:00004170
Parent terms: is a trichoid sensillum; is a ventral occipital bristle; part of postgena
